# PMC7300082-41598 2020 66556 MOESM11 ESM.xlsx-Supplementary Table 10-SGK1 SGK1

Organism: Homo sapiens
Source: Enrichr library Rummagene kinases
Set type: gene sets mined from supplementary tables of open-access papers
Resource: https://rummagene.com/

Genes (52):
ATP1A3 BDKRB2 CAVIN3 CDK13 COMP COX5A EBP ELOVL6 ERCC3 FGF2 FRK GLA GP1BA GP2 H2AX HCLS1 HELZ2 IFNA1 IFNA10 IFNA13 IFNA14 IFNA16 IFNA17 IFNA2 IFNA21
IFNA4 IFNA5 IFNA6 IFNA7 IFNA8 IL6ST NLRP3 ODC1 PDHB PDS5B PGM2 POLA2 PROK2 PTBP2 RASGRP1 RFC4 SCD SHMT2 SI SLC23A1 SLC25A28 TAP1 TFRC TIAM1 UBE2D3
VDAC2 ZFP36L1

Study: PMC7300082
